Organism: Homo sapiens
Source: ChEA3 tissue library, heart
Content: genes co-expressed with the factor in samples of this tissue

Co-expressed genes (300):
ZNF208, AC018463.4, RNF180, ZBTB20, NR3C2, NFIA, VPS13D, GVINP1, ZNF41, ZNF728, PCDHGA5, ABCC9, PCDHGA6, ASH1L, RP11-709A23.2, PCDHGA9, PCDHGB3, PTPDC1, GLIPR1L2, RP11-777B9.5, FGD4, ATP5PDP4, CEP112, PCDHGB9P, AKAP6,
ZNF91, SFMBT2, AL354822.1, PARP14, FRY, SIDT1, CDH19, PCDHGB8P, ST8SIA6, PURA, PGR, TMEM212, RP11-317F20.2, PPFIBP1, AR, RASAL2, PCDHGA8, SGCD, RP11-358D17.1, PCDHGB2, RP11-315D13.1, PCDHGA2, CH17-472G23.4, PCDHGA3, ARMC2,
NHLRC2, PCDHGB1, RP11-16E23.4, PAG1, MEFV, PLD1, DDX10P1, DST, LARP4P, N4BP2L2, MGAT4A, DGKG, MTRNR2L1, DMD, DDX60, HERC1, BNIP3P28, PDZD2, MYCBP2, RP11-229P13.2, SAMD4A, LPP, POLK, ARHGEF12, PPARA,
ANKRD26P4, SMARCA2, PPARGC1B, IGF1, ZNF680, MTUS1, TPST2P1, PDE3A, ZNF546, DDX60L, ZC3H12C, RP11-618N24.1, ZEB1, F8, PHC3, CFLAR, BRD10, PLCL1, TBC1D8B, PARP9, SNX18P1Y, FILIP1, MESTP1, ZNF283, LNPEP,
GK5, CLIC5, TMOD2, FBXW7, GFOD1, C6orf163, NCOA2, GPR155, ZNF585B, RP11-731D1.1, ADGRF5, LONRF2, ABCA6, PCDHGA1, PIK3R3, SNX18P25, CFAP54, VWA8, USP31, RP11-648O15.1, HTN3, INSR, AC007256.5, PTPRM, RALGAPA2,
YWHAQP5, TENM2, ABCA10, RPL12P20, RP11-47I22.4, TCP11L2, ITGA1, SLC1A2, CCSER1, SLC37A2, PDE1C, PDE12, AK3P3, ASB18, RAPGEF4, LRRC57, HSPE1P11, HECW2, BMPR2, SFMBT1, EPHA3, VSTM4, KANK1, ZNF106, KLHL3,
SETDB2, WNK1, SPG11, ZNF562, SLFN11, ZNF774, CYP4V2, DOCK3, PREX2, SNX18P12, SYNPO2, AAK1, TRAK2, CA5A, GARNL3, MTRNR2L10, SORBS1, PALMD, ZNF780B, FEM1C, GINS3, C3orf70, AMD1P3, ZEB2, HIVEP2,
PRKAA2, SPARCL1, ACACB, MYPN, KCNA2, SIK2, NAP1L4P1, CYSLTR2, RGS17P1, AGO3, HIPK2, ANK2, ESR1, RP11-849F2.7, AL136097.1, ARHGAP31, PCNX1, ABHD2, HERC2P8, EXOC6B, BMP2KL, THSD4, CCSER2, IL12RB1, OPA1,
PKD1L1, MTMR9, AFG1L, HERC2P5, PTPRE, NDUFS1, ADRA1A, TARS3, FCRL2, AC010287.1, ZBTB25, SYNE1, ANO2, IGSF9B, RALGAPA1, SLC52A1, HIPK3, ZC3H11D, KATNAL1, DNAAF9, TRPM7, RAPGEF5, PEAK1, RICTOR, ASB3,
CLMN, ITGA6, ICA1L, RP11-767N6.2, TACC1, SECISBP2L, SOS2, SLK, RASSF9, KIF1B, CPED1, FCHO2, PDE8A, PRXL2C, VPS8, HRNR, KIAA0232, RP11-536C10.3, OPHN1, GAS7, ATP1B1P1, STK3, ZNF619, USF3, MYO9A,
MPDZ, KALRN, IARS2P1, ZNF559, NPFFR1, S1PR3, GOLGA4, SYNE2, AC073850.6, RP11-211A18.2, PCDHGA7, CMYA5, ECPAS, RP11-477G18.2, AC013461.1, MKLN1, PYHIN1, RP11-15J10.8, MINDY2, YES1P1, IDO2, CPM, PLEKHG1, GLDN, INO80D,
AC009060.1, ST18, TMEM154, APC, HYDIN2, PHLDB2, NFIB, NIBAN1, NCOA1, RP4-701O16.5, ZZEF1, EBF1, KMT2E, PTPRB, CCDC68, AC073333.1, CTB-159G17.4, OLA1P2, KBTBD12, RBMS3, NAPG, MKRN5P, HECTD1, KCTD9P1, AC013474.4

Transcription factor: ZNF676 (zinc finger protein 676)
